Organism: Homo sapiens
Source: miEAA, miRPathDB GO Biological process mature

microRNAs (1):
hsa-miR-221-3p

microRNA set: detection of mechanical stimulus involved in sensory perception of sound
